ZNF510 (zinc finger protein 510)
Homo sapiens, ChEA3 tissue library, endocrine glands

Content: genes co-expressed with the factor in samples of this tissue

Co-expressed genes (300):
TENT2, SEL1L, DENND4C, ZZZ3, USP25, USP9X, CNOT1, TP53BP1, AP3B1, ZNF782, CHD8, RALGAPA1, ZNF132, ANKRD17, SCAF8, DYRK1A, ALMS1, MAP3K4, TCF12, MON2, DMXL1, CEP192, RIF1, PRR14L, SMARCAD1,
HECTD1, NUP133, USP24, USP34, WAPL, HUWE1, UBR3, FAM13B, PCM1, TOGARAM1, ZNF800, MDN1, CEP350, MAP4K3, ZNF229, USP32, VPS13A, TRAPPC10, PRKD3, PBRM1, RALGAPB, PIK3R4, BIRC6, RHOT1, ATE1,
ZNF148, TRRAP, TNKS, RBAK, ERCC6, LARP4B, VWA8, CBX5, DYNC1H1, FNDC3A, ESYT2, UBE4A, MPDZ, MSH3, FHIP2A, ZNF41, PCNX1, FBXO42, TPR, ZNF236, USP47, HCFC2, SHPRH, CCDC7, KMT2C,
GOLGB1, PHF3, TASOR2, ZNF460, SMCHD1, NUP98, SETX, RANBP2, FER, GEMIN5, CAPN7, AC007000.10, ATR, PIK3CA, KDM4C, RELCH, REST, GOLGA4, NOTCH2, HECTD2, CLDN20, BTAF1, FRYL, CEP295, ZFR,
TSSK4, WDFY3, BRWD3, VPS13B, UBE3A, NCOA2, TASOR, TLK2, AFTPH, QSER1, PPP6R3, NF1, ZNF507, RPS6KC1, SMARCA5, MATR3, LNPEP, TCF20, MANBA, CHD6, COG3, UBE3C, AREL1, CEP70, BCLAF1,
DIDO1, MAP3K7, ERBIN, ZNF644, MTR, LARP1B, FAT4, SMAD2, AKAP11, BIVM-ERCC5, ECPAS, ZNF772, GOLGA5, FNDC3B, FASTKD2, PRORP, ZFYVE9, TRAPPC11, TNPO1, ZNF17, OTUD4P1, SF3B1, XRN2, SLK, WDR7,
ATG7, USP37, IQGAP1, CAMSAP2, EXOC8, HERC1, ANKRD28, ZHX1, RAB3GAP2, ARHGAP21, COPA, EDEM3, XPO4, TMLHE, EIF4B, SLC2A3P4, UBN2, AC008072.1, TOMM70, OXNAD1, POLR2B, KTN1, AGTPBP1, KMT2A, TMEM248,
DDHD1, BLTP1, HNRNPLL, TXLNA, BPTF, COG6, SLC39A9, IPO11, DNAJC13, ATP1B1P1, CTC-471F3.5, INO80, INVS, ZNF484, ZNF146, ZC3H14, NCOR1, HDLBP, TUT7, NEK1, RNGTT, CPLANE1, RABGAP1, VPS13C, EXOC5,
LRBA, USP33, SP1, SMG1P3, ATP11B, RPAP2, SKIC3, TFPI, FKTN, ASCC3, UBR2, ERC1, RP11-274B21.1, FAM199X, CTNNB1, BLTP3B, TAS2R3, REPS1, PIKFYVE, BDP1, ULK4, SOS2, MCFD2, WDR36, RBM33,
TMPPE, PLCG2, ZNF649, TBL1XR1, MYCBP2, NBAS, TASP1, TRPS1, EPS15, TAS2R30, NRBF2P5, SEC23IP, REV1, MIA3, ARHGAP5, MTMR4, MSH2, ANKRD27, PREPL, RP11-162G10.1, TRIP12, POLA1, CDK13, CHIC1, GTF3C4,
PALS1, LMAN1, NR2C2, KDM3B, ACTR8, EEF2, MARCHF7, NONOP2, SMG1, DOP1A, ZCCHC7, SFT2D2, SETD3, MTOR, HIPK1, UGGT2, ZMYM4, SEC24A, ATXN1, PCDHGB9P, EXOC4, NSMAF, LCLAT1, MANEA, PJA2,
SART3, RP11-289A15.1, TSTD2, PANK3, EEA1, PTAR1, TRIP11, LYST, GTF3C1, DDX18P5, VPS13D, ANKHD1, KMT2E, ASH1L, TTC3, FANCM, ANKRD36B, TYW1, GPR52, HECTD4, TOPBP1, OMG, ANKAR, RP1-179N16.3, RP11-835E18.4
